Dilated vestibule of the inner ear
Homo sapiens, Human Phenotype Ontology gene annotations

Dilatation of the vestibule of the inner ear.

Identifier: HP:0011379
Parent terms: is a Abnormal morphology of the vestibule of the inner ear

Genes with this phenotype in their diseases (2):
- GREB1L (GREB1 like retinoic acid receptor coactivator): hearing loss, autosomal dominant 80 (OMIM:619274, 2/2)
- SOX10 (SRY-box transcription factor 10): Waardenburg syndrome type 2E (OMIM:611584)
